microRNA set: interleukin-11-mediated signaling pathway (GO:0038154)
Species: Mus musculus
Database: miEAA, GO Annotations indirect mature

microRNAs (31):
- mmu-miR-17-5p
- mmu-miR-1896
- mmu-miR-23a-3p
- mmu-miR-223-3p
- mmu-miR-3064-5p
- mmu-miR-5125
- mmu-miR-181a-5p
- mmu-miR-142a-3p
- mmu-miR-3085-3p
- mmu-miR-149-5p
- mmu-miR-93-5p
- mmu-miR-20a-5p
- mmu-miR-106b-5p
- mmu-miR-3470b
- mmu-miR-3087-3p
- mmu-let-7b-5p
- mmu-miR-425-5p
- mmu-miR-124-3p
- mmu-miR-301b-3p
- mmu-miR-1934-5p
- mmu-miR-125b-5p
- mmu-miR-1199-5p
- mmu-miR-376b-3p
- mmu-miR-129-2-3p
- mmu-miR-24-3p
- mmu-miR-129-1-3p
- mmu-miR-130a-3p
- mmu-miR-3110-5p
- mmu-miR-129-5p
- mmu-miR-125a-5p
- mmu-miR-106a-5p
